GO term: positive regulation of macrophage chemotaxis
Species: Mus musculus
Database: Gene Ontology annotations
Description: Any process that increases the rate, frequency or extent of macrophage chemotaxis. Macrophage chemotaxis is the movement of a macrophage in response to an external stimulus.
Identifier: GO:0010759
Parent terms: is a positive regulation of leukocyte chemotaxis; is a regulation of macrophage chemotaxis; is a regulation of granulocyte chemotaxis; is a positive regulation of macrophage migration
Regulates: positively regulates macrophage chemotaxis
Aspect: biological process
Evidence codes: IBA biological aspect of ancestor; IDA direct assay; IEA electronic annotation; IMP mutant phenotype; ISO sequence orthology; ISS sequence or structural similarity; NAS non-traceable author statement

Genes annotated directly (20):
- Akirin1 (akirin 1): involved in, IMP PMID:19406121; IBA
- C3ar1 (complement component 3a receptor 1): involved in, IMP PMID:16452172
- C5ar1 (complement component 5a receptor 1): involved in, IMP PMID:16452172
- Ccl2 (C-C motif chemokine ligand 2): involved in, IDA PMID:14566334; IMP (occurs in artery) PMID:19164781; ISO; IEA
- Ccl21a (C-C motif chemokine ligand 21 (serine)): involved in, NAS PMID:20605225
- Ccl5 (C-C motif chemokine ligand 5): involved in, ISS; IEA; ISO
- Ccr7 (C-C motif chemokine receptor 7): involved in, NAS PMID:20605225
- Cmklr1 (chemerin chemokine-like receptor 1): involved in, IBA; IEA; ISO
- Csf1 (colony stimulating factor 1 (macrophage)): involved in, IEA; ISO
- Cx3cl1 (C-X3-C motif chemokine ligand 1): involved in, ISO
- Cxcl17 (C-X-C motif chemokine ligand 17): involved in, IMP PMID:24973458; ISS; IBA; IEA; 1 more
- Mdk (midkine): involved in, IMP PMID:10683378; ISS; IEA; ISO
- Mstn (myostatin): involved in, IMP PMID:19406121
- Ptprj (protein tyrosine phosphatase receptor type J): involved in, IDA PMID:19268662
- Rarres2 (retinoic acid receptor responder (tazarotene induced) 2): involved in, IEA; ISO
- Slamf1 (signaling lymphocytic activation molecule family member 1): acts upstream of or within, IMP PMID:22960654; IMP PMID:25799045
- Thbs1 (thrombospondin 1): involved in, IMP PMID:18757424
- Tnfsf18 (tumor necrosis factor (ligand) superfamily, member 18): involved in, IMP (occurs in lamina propria of mucosa of colon; occurs in mesenteric lymph node; happens during inflammatory response; occurs in peritoneal cavity; happens during inflammatory response) PMID:24107315; IBA
- Trem1 (triggering receptor expressed on myeloid cells 1): involved in, ISO
- Trpv4 (transient receptor potential cation channel, subfamily V, member 4): involved in, IMP (occurs in adipose tissue) PMID:23021218

Genes annotated directly: acts upstream of, ISO (5):
- Il34 (interleukin 34)
- Ptk2 (PTK2 protein tyrosine kinase 2)
- Csf1r (colony stimulating factor 1 receptor)
- Mapk3 (mitogen-activated protein kinase 3)
- Mapk1 (mitogen-activated protein kinase 1)
